Human Exc L5-6 FEZF2 C9orf135-AS1
Homo sapiens, Enrichr library Allen Brain Atlas 10x scRNA 2021

Set type: marker genes of a cell type
Resource: https://portal.brain-map.org/

Up-regulated or higher (18):
ACAP3, AGPAT5, CDS2, CRLS1, DPH6-DT, ELAPOR1, FARP2, FOXK1, LOC101927400, LOC105379252, MMD, NAB1, RPN2, RPS12, SHROOM3, SLC18B1, TNFRSF21, ZYX

Down-regulated or lower (13):
- APLP2 (amyloid beta precursor like protein 2)
- CNTN4 (contactin 4)
- DAB1 (DAB adaptor protein 1)
- DOCK9 (dedicator of cytokinesis 9)
- FRMD5 (FERM domain containing 5)
- KCNT2 (potassium sodium-activated channel subfamily T member 2)
- NSG2 (neuronal vesicle trafficking associated 2)
- NTM (neurotrimin)
- PAM (peptidylglycine alpha-amidating monooxygenase)
- PTPRO (protein tyrosine phosphatase receptor type O)
- SATB2 (SATB homeobox 2)
- SRGAP3 (SLIT-ROBO Rho GTPase activating protein 3)
- TENM2 (teneurin transmembrane protein 2)
